# ITPR1

Organism: Homo sapiens
Source: Harmonizome dataset Pathway Commons Protein-Protein Interactions
Set type: interacting protein
Association: protein-protein associations from low-throughput or high-throughput protein-protein interaction data
Measurement: association by data aggregation

inositol 1,4,5-trisphosphate receptor, type 1. This gene encodes an intracellular receptor for inositol 1,4,5-trisphosphate. Upon stimulation by inositol 1,4,5-trisphosphate, this receptor mediates calcium release from the endoplasmic reticulum. Mutations in this gene cause spinocerebellar ataxia type 15, a disease associated with an heterogeneous group of cerebellar disorders. Multiple transcript variants have been identified for this gene. [provided by RefSeq, Nov 2009] (NCBI Entrez Gene Database, 3708)

Genes (231):
ACTA1 ACTA2 ACTG2 ACTN2 ACTN3 AHCYL1 AKAP9 AKT1 AMFR ARHGAP1 BANK1 BCL2 BCL2L1 BLNK BTK CA8 CABP1 CALD1 CALM1 CAMK2A CAMK2B CAMK2D CAMK2G CASK CBL
CBLB CCNB1 CD79A CD79B CDK1 CNGA1 CNGB1 CNN1 CPLX1 CRTC2 DAPP1 DES DLG4 DMD EPB41L1 ERLIN1 ERLIN2 ERP44 FKBP1A FYN GNA11 GNA14 GNA15 GNAI1 GNAI2
GNAI3 GNAO1 GNAQ GNAT1 GNAT2 GNAZ GNB1 GNB2 GNB3 GNB4 GNB5 GNG10 GNG11 GNG12 GNG13 GNG2 GNG3 GNG4 GNG5 GNG7 GNG8 GNGT1 GNGT2 GRAP2 GRB2
GRIN1 GRIN2A GRIN2B GRIN2C GRIN2D GRM1 HOMER1 HOMER2 HOMER3 IGHD IGHM IGKC IGKV1-5 IGKV4-1 IGLC1 IGLC2 IGLC3 IGLC6 IRAG1 ITGA1 ITGB5 ITK ITPR3 ITPRIP LAT
LCP2 LMOD1 LYN MYBPC1 MYBPC2 MYBPC3 MYH11 MYH3 MYH6 MYH8 MYL1 MYL12B MYL2 MYL3 MYL4 MYL6 MYL6B MYL9 NCK1 NEB NEFL NFATC1 NFATC2 NFATC3 NOS3
PDE5A PLA2G4A PLA2G4B PLA2G4C PLA2G4D PLCB1 PLCB2 PLCB3 PLCB4 PLCD1 PLCD3 PLCD4 PLCE1 PLCG1 PLCG2 PLCH1 PLCH2 PLCZ1 PLD4 PLN PPFIA1 PPFIA2 PPFIA3 PPFIA4 PPP3CA
PPP3CB PPP3R1 PRKACA PRKACB PRKACG PRKCA PRKCB PRKCD PRKCE PRKCZ PRKG1 PRKG2 PSMD2 PTEN PTK2B PXN PYGB PYGL PYGM RAB3A RASGRF1 RASGRF2 RASGRP1 RASGRP2 RASGRP4
RHO RHOA RIMS1 RYR2 SDC2 SH3KBP1 SHC1 SLC17A7 SNAP25 SORBS1 SORBS3 SOS1 STARD13 STIM1 STX1A STXBP1 SYK SYT1 SYT5 TCAP TEC TLN1 TMOD1 TNNC1 TNNC2
TNNI1 TNNI2 TNNI3 TNNT1 TNNT2 TNNT3 TOP2A TOP2B TPM1 TPM2 TPM3 TPM4 TRPC1 TRPC3 TRPC4 TRPC5 TRPC6 TSPOAP1 TTN TXK UBC UFD1 UNC13B VAMP2 VAV1
VAV2 VAV3 VCL VCP VIM ZNF451

Link: http://www.ncbi.nlm.nih.gov/gene/3708
